# UCCAGUU

Organism: Mus musculus
Source: miEAA, miRBase Seed family mature

microRNAs (2):
mmu-miR-145b, mmu-miR-145a-5p
